Organism: Caenorhabditis elegans
Source: WormEnrichr library GO Biological Process GeneRIF
Set type: genes linked to the term through PubMed papers that mention both

Genes (15):
- asm-3 (Putative sphingomyelin phosphodiesterase asm-3;Sphingomyelin phosphodiesterase)
- cccp-1 (CARD domain-containing protein)
- ccz-1 (Vacuolar fusion protein CCZ1 homolog)
- cil-7 (CILiary localization)
- cpl-1 (Cathepsin L-like)
- haf-4 (ABC-type antigen peptide transporter)
- haf-9 (ABC-type antigen peptide transporter)
- lpr-1 (Lipocalin domain-containing protein;Lipocln_cytosolic_FA-bd_dom domain-containing protein)
- lpr-3 (Lipocalin domain-containing protein)
- nduf-7 (putative NADH dehydrogenase)
- sar-1 (Small COPII coat GTPase SAR1)
- sorf-1 (Suppressor of organelle fusion 1)
- sorf-2 (Suppressor of organelle fusion 2)
- trx-1 (Thioredoxin-1)
- unc-13 (Phorbol ester/diacylglycerol-binding protein unc-13;Protein kinase C)

Set: lipid transport (GO:0006869)
